# Mast cell, Undefined, Acute Myeloid Leukemia

Organism: Homo sapiens
Source: CellMarker 2.0
Tissue: Undefined
Condition: Acute Myeloid Leukemia

Marker genes (2):
- HPGD (15-hydroxyprostaglandin dehydrogenase): experiment (PMID 32492433)
- KIT (KIT proto-oncogene, receptor tyrosine kinase): experiment (PMID 32492433)

Cell Ontology: CL:0000097
Papers: Acute Myeloid Leukemia iPSCs Reveal a Role for RUNX1 in the Maintenance of Human Leukemia Stem Cells. Cell reports 2020 (PMID 32492433)
